Organism: Homo sapiens
Source: Enrichr library PheWeb 2019
Set type: genes mapped to variants associated with a trait
Resource: http://pheweb.sph.umich.edu/

Genes (14):
AC006455.1, ATP10B, ATP7A, FAM133A, FST, HES1, HLA-DRB1, HS3ST3A1, LIPI, MGAT4B, PRUNE2, RP11-1102P16.1, TRIML1, TTC7B

Gene list: Renal sclerosis, NOS
